Disease: X-linked severe combined immunodeficiency
Species: Homo sapiens
Database: Rat Genome Database disease ontology annotations
Description: A severe combined immunodeficiency that is a X-linked SCID that has material basis in mutations in genes encoding common gamma chain proteins shared by the interleukin (IL-2,4,7,9,16 and21) receptors resulting in a non-functional gamma chain, defective interleukin signalling, minimal or ascent T- and NK cells and non-functional B-cells.
Identifier: DOID:0060013
Synonyms: gamma chain deficiency; IMD4; Immunodeficiency 4; SCIDX; SCID-X1; SCIDX1
Parent terms: is a X-linked recessive disease; is a severe combined immunodeficiency
Evidence codes: IAGP association of genotype and phenotype; ISO sequence orthology

Genes annotated directly (1):
- IL2RG (interleukin 2 receptor subunit gamma): IAGP from ClinVar; IAGP from OMIM; IAGP from ClinVar PMID:10444186; 25 more
